Organism: Homo sapiens
Source: miEAA, GO Annotations indirect mature

microRNAs (120):
hsa-miR-377-5p, hsa-miR-3973, hsa-miR-4728-3p, hsa-miR-1976, hsa-miR-6843-3p, hsa-miR-3612, hsa-miR-3124-3p, hsa-miR-4789-3p, hsa-miR-4445-5p, hsa-miR-6129, hsa-miR-6878-3p, hsa-miR-665, hsa-miR-3140-3p, hsa-miR-6873-3p, hsa-miR-212-5p, hsa-miR-7110-3p, hsa-miR-4428, hsa-miR-4282, hsa-miR-4782-3p, hsa-miR-5590-5p, hsa-miR-6499-3p, hsa-miR-7702, hsa-miR-4776-3p, hsa-miR-6127, hsa-miR-29b-2-5p,
hsa-miR-5197-3p, hsa-miR-6856-5p, hsa-miR-1910-3p, hsa-miR-5006-3p, hsa-miR-6873-5p, hsa-miR-339-5p, hsa-miR-2392, hsa-miR-5186, hsa-miR-6840-3p, hsa-miR-6845-3p, hsa-miR-137-3p, hsa-miR-1277-5p, hsa-miR-16-5p, hsa-miR-520h, hsa-miR-8079, hsa-miR-103a-3p, hsa-miR-107, hsa-miR-433-3p, hsa-miR-3685, hsa-miR-6878-5p, hsa-miR-4732-3p, hsa-miR-125b-5p, hsa-miR-125a-5p, hsa-miR-5011-5p, hsa-miR-4510,
hsa-miR-627-3p, hsa-miR-345-3p, hsa-miR-466, hsa-miR-4755-5p, hsa-miR-4659b-5p, hsa-miR-659-3p, hsa-miR-6079, hsa-miR-4652-3p, hsa-miR-6809-3p, hsa-miR-1193, hsa-miR-616-5p, hsa-miR-650, hsa-miR-372-5p, hsa-miR-1224-3p, hsa-miR-4522, hsa-miR-378a-5p, hsa-miR-371a-5p, hsa-miR-508-3p, hsa-miR-6760-5p, hsa-miR-6511a-5p, hsa-miR-337-3p, hsa-miR-6813-3p, hsa-miR-6821-3p, hsa-miR-4257, hsa-miR-4659a-5p,
hsa-miR-6758-5p, hsa-miR-520g-3p, hsa-miR-6833-3p, hsa-miR-1245a, hsa-miR-2467-3p, hsa-miR-373-5p, hsa-miR-670-5p, hsa-miR-190a-3p, hsa-miR-6848-3p, hsa-miR-4695-5p, hsa-miR-134-5p, hsa-miR-384, hsa-miR-642a-5p, hsa-miR-4757-5p, hsa-miR-4789-5p, hsa-miR-129-5p, hsa-miR-6766-3p, hsa-miR-4319, hsa-miR-6790-3p, hsa-miR-4743-3p, hsa-miR-564, hsa-miR-3927-5p, hsa-miR-6516-5p, hsa-miR-219a-5p, hsa-miR-4768-5p,
hsa-miR-8075, hsa-miR-202-5p, hsa-miR-4643, hsa-miR-6744-3p, hsa-miR-6888-5p, hsa-miR-4446-5p, hsa-miR-6817-3p, hsa-miR-335-5p, hsa-miR-6133, hsa-miR-4454, hsa-miR-6086, hsa-miR-4311, hsa-miR-148a-5p, hsa-miR-6130, hsa-miR-148b-3p, hsa-miR-3613-3p, hsa-miR-455-3p, hsa-miR-371b-5p, hsa-miR-1827, hsa-miR-296-3p

microRNA set: adenylate cyclase-inhibiting G protein-coupled acetylcholine receptor signaling pathway (GO:0007197)
